Organism: Homo sapiens
Source: ChEA3 tissue library, innate immunity
Content: genes co-expressed with the factor in samples of this tissue

Co-expressed genes (300):
RP11-318G8.2, ZNF454, RP11-402P6.15, CHIAP2, AC019109.1, DPH6, RP11-566K19.12, SSX5, ZFP37, FTLP6, RP11-365F18.3, RP11-1023L17.1, TMEM40, RP11-483G21.3, RP5-1000K24.2, NUGGC, MS4A10, HMCN2, ADRA1A, BNIP3P37, COL9A1, SPATA3, RPL21P135, FTOP1, AC009967.3,
RAB36, AC012454.4, FBXO40, INSC, SPAAR, RP3-449O17.1, KBTBD12, CTSLP2, ZNF570, ZNF724, GP2, RP11-927P21.7, STPG1, PLGLB1, FTLP10, AC092106.1, NR2C1, PPP5D1P, IQCC, GPR4, BHMT2, ADGRD2, PDE6A, RP11-15G8.1, AP4B1,
AC105339.1, ASB18, DNAH9, RP11-730A19.5, TMPRSS11BNL, POU5F2, EFHC2, YWHAQP5, RNF123, PALS2, TERB1, CSPG4P12, ENPP3, RHBG, ADAMTSL2, AKAP19, CFAP418, RAD52, RP11-124D2.7, UGT2B7, LMNTD1, RPL7P44, SH2D6, ZNF382, TNR,
RSPH10B, ZNF8, ZNF875, RP11-193H5.8, ABHD1, SCML4, PEX11A, RP11-586D19.1, PNLIPP1, CD300LG, AC013474.4, LRRC34, GPR18, KNOP1, KLC3, IGHVII-23-1, DAAM2, AKR1D1, MTND6P18, CYP8B1, ZNF813, TAS2R4, CROCCP2, ACSL6, CASP2,
RP11-680E19.1, ZNF208, ERMARD, RSPH10B2, TPTE2P6, RP11-310N16.1, CDKL1, RP11-291L19.1, KCNK3, CELA2A, ZNF665, PLGLB2, MAP3K15, IMPG2, FAM163A, EPB41L4A, TRAPPC2, TERF1, HSFY1, ANKS4B, CNNM1, SDR16C6P, HTR3B, CTC-281F24.3, IL16,
TRPM6, ZNF662, PLXDC1, ANKRD65, RP11-313J2.1, TLCD4, RP11-1348G14.1, ZNF83, TMEM239, OR6M1, UNGP1, VWA7, CEP57L1, CYP2B6, SLC26A8, ZNF468, ERVMER34-1, SULT2A1, HSD17B2, ZNF681, TMEM78, TMEM210, RAD1, RPL21P122, RNF222,
RP11-678D18.1, TMEM154, GIPR, DHFR2, RP11-179A10.2, MAPKAPK5, PTPRB, RP11-331G2.6, RP11-382D8.5, FADS6, PDE6B, ZNF568, TLR10, AC063976.7, RAD51D, TACR1, ZNF716, RBFOX3, LRRC2, CTB-167G5.6, ZNF677, CFAP299, BMS1P16, PRSS27, LSM12P1,
RPL30P7, SPAG11B, AC096775.2, SERPINB11, SEPTIN12, MTRNR2L13, FBXL20, SPC25, FANCD2OS, MIA2, CYP4A11, AC055733.1, WNK4, RP1L1, BEND7, DRC2, BTNL9, NPM1P41, CLDN9, MPP4, LMOD3, RP1-138B7.4, RP11-44F14.1, PPP1R13L, FAM106A,
TEFM, TRMT9B, LRRTM4, HRG, FCF1P5, RP11-104C4.6, ARF4P4, DNAH7, ALOX15P2, RP11-366L18.1, RP11-509P12.1, MTND4LP5, RP11-404K5.1, AL356289.1, RPL7AP2, CYCSP1, EEF1AKMT2, RP11-613G13.1, TERB2, TEDDM1, SLCO1A2, GAPDHP64, CYB5R5, RP11-493E3.1, ATP6V1G1P6,
MRPS17P1, ANKS3, P2RX5, DDX25, COX11, COG5, RP11-51L5.3, AC092638.2, RP11-133L14.2, RP11-697E2.9, OR10G3, RP11-758G22.1, PFN1P3, CTD-2301A4.1, DNAJC28, RPEL1, METTL24, CYCSP27, CYCSP48, RP13-483F6.2, RP11-497J7.2, AC092106.2, CYCSP38, ELOCP33, GHR,
SSPN, LRRC37A7P, ADIPOR1P2, RP1-19N1.1, EFCAB12, TXNL1P1, GPR142, PGPEP1L, RPAIN, ABCB11, RP11-467J12.4, PKMP3, KLHL31, RP11-804H8.5, INSL6, MRPL53P1, RPL22P11, RP11-696L21.2, RPL34P1, HSPE1P10, PCSK7, RP1-128O3.5, RP11-118D22.3, RP11-391L3.5, MYCBPAP,
PCDHGA6, USP17L23, RP11-422P24.9, TMSB10P1, CCDC192, AC093698.1, UGT1A7, FAM227A, DAPK2, SLC16A4, AGXT, CH17-39B16.2, AC005776.1, RPS4XP15, RP1-152L7.9, RPEP4, FAM153CP, RPL31P7, CTC-448F2.3, GAGE1, RP3-406A7.3, ZNF674, SUSD5, USP17L7, AKR1B10P2

Transcription factor: ZNF215 (zinc finger protein 215)
